microRNA set: RETSAT
Species: Homo sapiens
Database: miEAA, NPInter mature

microRNAs (11):
hsa-miR-138-2-3p, hsa-miR-141-3p, hsa-miR-1910-5p, hsa-miR-200a-3p, hsa-miR-200b-3p, hsa-miR-455-3p, hsa-miR-504-5p, hsa-miR-548l, hsa-miR-596, hsa-miR-600, hsa-miR-874-3p
